Organism: Homo sapiens
Source: ChEA3 tissue library, retina
Content: genes co-expressed with the factor in samples of this tissue

Co-expressed genes (300):
DYNC2H1, C2orf42, FSBP, MAN1A2, TRPC1, TMEM232, CATSPERT, RP11-206L10.8, DNAAF11, SCAF8, DPY19L1P1, LIN7C, SWT1, PARGP1, RAD54B, CDKL4, ANKAR, AL356053.1, FAM185BP, CDK13, ARHGAP12, AL513412.1, CEP70, AGTPBP1, OMA1,
HIPK3, ZNF782, SLC4A7, CCDC7, EXOC6, DNAJB14, SFMBT2, MAP3K1, ZNF394, RP11-313P13.4, PNRC1, ULK4, AKR1E2, AC026348.1, HECTD1, ZNF800, LRRC37A15P, APPL1, RALGAPA1, THSD7B, HACE1, TTC33, TMEM67, ABHD17B, MYNN,
PRELID2, SENP6, VWA8, CASP8AP2, SCLT1, FAM171B, PIK3R4, SYDE2, CCSER1, TIGD4, DHTKD1, CAMSAP1, KBTBD3, RBSN, CEP44, IFT70A, KLHDC1, ZUP1, ZCCHC7, KLHL24, FBXL4, RSBN1L, BMS1P7, PARG, MLH3,
PRKD3, PTPN4, ARL13B, EYS, ZNF544, RP11-98J23.2, RIMS1, GRK4, TULP4, ZNF876P, STPG2, TBCEL, CCSAP, BAG4, KRT8P46, BBS9, USP45, ZNF564, CWF19L2, LRRC8B, RP3-400B16.2, RNGTT, EML6, NEK4, LRGUK,
ARHGAP5, FAM185A, ITPR2, RP11-1280N14.3, THSD1, RIMS2, USH2A, RANBP17, RP11-346J10.2, RP11-582E3.4, LIFR, GUCY2F, RP11-403I13.4, UBR3, SP4, RBP3, FGD4, FAM169A, PIWIL4, ECEL1, SSX2IP, ZNF644, HPS5, DNAI7, SETD3,
ZFAND4, ATR, UBE2W, ZBTB44, ABCA10, ZNF91, AGGF1, ATRNL1, DNAH7, HOOK1, MSH3, CEACAM16, CFAP47, OXNAD1, PPP1R9A, RP11-237P21.1, PCDHAC1, PDE8A, ATP6V1A, EXOC8, DISC1, LRRIQ1, C1orf141, PCCA, TMED4,
HMGN1P7, PMS2P3, LPGAT1, IGSF11, ZGRF1, HFM1, MICU3, EXOC4, ARFGEF1, AIPL1, ARMC2, EML5, AC007389.1, AC011330.5, CEP192, PGGT1B, GUCA1B, C1QL3, ZFAT, FAM135A, AC006195.2, R3HCC1L, KLHL8, EVI5, CLPB,
ZDHHC2, RP11-667F9.1, KIF27, TRAJ45, KCNA5, PTK2, SGTB, ALMS1, CCDC62, LYST, GLMN, SV2B, TRAJ29, ZPBP, HELQ, GASK1A, BIRC6, ANO2, LNP1, PLA2G12B, THAP5, ANKRD12, DENND4A, ELP3, SCAPER,
AHI1, PPM1B, RAB28, FBXL17, RHBDD1, DEF6, RP5-1136G13.1, IFT74, PCDH15, DNHD1, TBC1D12, WDR7, MYO3A, ENO1P4, CREBRF, KIAA1614, ZNF148, NLGN1, NAB1, TRAPPC8, ST7L, LPXN, AC017028.1, FBXL5, SLC4A10,
CFAP46, RO60, ERCC6L2, TRAJ19, SPATA7, WDR47, ZBTB6, RASSF2, RNF170, CHD9, ZNF14, TOGARAM1, ZNF484, GLUL, CEP350, ZC3H6, JAK2, TRAJ38, LRBA, TRAJ26, GKAP1, NKIRAS1, LMTK2, RP11-382M14.1, NKAPL,
NAT8B, ABCD2, MTMR7, GPR160, ELSPBP1, TRAJ39, PLCH2, AKAP9, SNRK, SOWAHA, FBXO34, FSD1L, MLF1, CSPP1, GABRG1, SLC25A25, TRAJ44, CFAP210, RP11-707M1.1, ZDHHC21, DPY19L2P2, ACSL6, ACBD5, NEK1, RP11-849F2.7,
AQP4, ATAD1, MRPL50, UFL1, SLC1A2, CPEB3, BRAF, TRAJ48, IMPG1, TMEM196, COP1, VPS37A, U47924.6, TLCD5, TMEM215, R3HCC1, DDB1, PDHX, SLC8A1, SERF1A, SAXO6, WDR20, TXNDC16, TSNAX-DISC1, RPS6KC1

Transcription factor: ZZZ3 (zinc finger ZZ-type containing 3)
